microRNA family: miR-137-3p
Species: Mus musculus
Database: TargetScan Mouse
Method: predicted from conserved seed matches in 3' UTRs; 8mer sites are usually the strongest, then 7mer-m8 and 7mer-A1

Predicted targets whose best site is 7mer-1a (339):
4933415A04Rik, Abcg4, Abhd13, Abtb1, Actn2, Adam23, Adcy2, Adgrb3, Adrb1, Aggf1, Ago2, Ago3, Alpk3, Alx4, Anapc15, Ankrd28, Ano8, Aqp2, Armc1, Atg14, Atp10a, Atrn, Atxn1l, Atxn7, Azin1,
B3galt2, Bach1, Bcl11b, Bcor, Bcorl1, Blzf1, Bmp2k, Bmp7, Bnip3l, Braf, Cacna1c, Cacna1h, Cadm2, Cald1, Calm3, Caln1, Cdc42bpa, Cdc42ep2, Cdca7l, Cend1, Cfl2, Chic1, Clasp2, Clec16a, Cnst,
Cops2, Cpeb3, Crem, Crkl, Csdc2, Csmd1, Csmd3, Cttnbp2, Cul1, Cyp2s1, Daam1, Dcaf8, Dcbld2, Dclk2, Dcun1d1, Ddi2, Dennd4b, Desi1, Diras1, Dmxl1, Dnajb12, Dnajc4, Dnmt3a, Dpp8, Dscaml1,
Dsp, Dstyk, Dtnbp1, Dtx2, Dus2, Dusp1, Dusp10, Dusp5, Dyrk2, Ebag9, Eif4g2, Elfn2, Emcn, Eml3, En2, Epc2, Epha8, Ephb3, Eps8, Evx2, Ezh2, Fam135b, Fam20c, Fam81a, Fbn2,
Fbxo33, Fbxw7, Fgf16, Fhl3, Fkbp1a, Fli1, Flvcr2, Fnip1, Fnip2, Foxn3, Frs2, Fryl, Fstl1, Fundc1, Fut9, Gabbr2, Gipc1, Git2, Glce, Glrx3, Golga3, Golga7, Gpatch8, Gpr158, Gpr26,
Gramd2b, Gramd4, Grhl2, Gria1, Gria4, Grid2, Grm2, H3f3b, Hcn2, Hcrt, Hdx, Hectd2, Hipk2, Hnrnpu, Hoxa3, Hoxc10, Hoxc4, Hoxc8, Hoxd10, Hoxd11, Ibtk, Idh1, Impa2, Ing2, Insyn2b,
Irs2, Irs4, Itga5, Itprid2, Jag1, Kat2b, Kbtbd3, Kcnd2, Kcnh7, Kcnj3, Klf11, Klf2, Klf4, Klhl3, Krt1, Krtap19-5, Lats2, Lbh, Lcor, Ldlrad4, Lhfpl2, Lonrf3, Lratd1, Lrrc20, Macir,
Maf, Mafk, Man2a1, Map2k4, Map3k20, Marchf9, Mark1, Mark3, Mast4, Mboat2, Micall1, Mpc1, Mta3, Myo1b, Myt1l, Nab1, Necap1, Nectin1, Nefh, Nfyc, Nherf2, Nipbl, Notch1, Npc1, Nsf,
Nsun3, Nudcd3, Nutf2, Odad3, Onecut2, Orc4, Oser1, Otp, P3h3, Paip1, Panx2, Pard3, Parp8, Pcdh9, Pde10a, Pdzd2, Pex3, Pfkfb4, Phf3, Pik3ca, Pik3r3, Pip4k2c, Pla2g15, Plekho2, Plk2,
Plppr4, Polr2c, Ppp1r16b, Ppp1r37, Ppp1r7, Ppp1r9a, Ppp2r5c, Prdm16, Prkaa1, Prkar2b, Prpf38b, Psd2, Ptp4a3, Ptpn14, Ptprd, Ptpro, Pwwp2a, Ralgapb, Ranbp9, Rbm27, Rfx7, Ric1, Rimklb, Rmnd5a, Rnf141,
Rnf39, Ro60, Rpl15, Rps12, Rsc1a1, Ryr3, Sar1b, Sbk1, Sbno1, Sdr39u1, Secisbp2l, Sema3b, Serpinf1, Sestd1, Sfmbt2, Sfxn5, Sgcd, Sgk1, Sgms2, Sgtb, Shc3, Slc12a5, Slc17a8, Slc1a1, Slc37a2,
Slc44a1, Slc45a3, Slc6a1, Slx4, Smarca5, Smurf1, Snap91, Snn, Sorl1, Sp1, Sphk2, Srpk2, Srpra, Ssbp3, Ssx2ip, St13, St6gal2, Stk11, Stk38, Strn, Stx17, Styx, Styx-ps, Synj1, Tbc1d12,
Tbl1xr1, Tbx3, Tead1, Tef, Tnrc6b, Top1, Tox3, Tpbgl, Tpcn1, Tram2, Trim36, Trpc3, Trpm3, Tspan33, Tssk6, Ttc28, Ttc9, Twist1, Ube2f, Ube2w, Ube2z, Upf2, Usf2, Usp28, Usp30,
Vwa5b2, Wdr20, Wwc1, Xkr4, Xkr7, Zbtb18, Zbtb20, Zbtb47, Zdhhc21, Zdhhc3, Zfp385b, Zfp652, Zfp654, Zfp804a

Predicted targets whose best site is 7mer-m8 (323):
Pptc7, Cacna1d, Med14, Dusp8, Axin1, Dhx40, Eml5, Nbea, Pde1a, Slc38a4, Lrp12, Med1, Bsn, Ddx3x, Nr3c2, Pag1, Slc6a17, Pde7a, Neto1, Bend3, Ppp5c, Kmt2a, Arb2a, Prox1, Ccdc92b,
Bhlhe22, Tbr1, Tbc1d19, Tfap2c, Rgs7bp, Pde1b, Nfia, Rell2, Purb, Ugp2, Zc3h6, Ptbp1, Cpne8, Rgs8, Fam117b, Cd83, Zbtb34, Syt1, Dnajb5, Adcy9, Rims3, Dcun1d3, Cyb5r4, Jdp2, Ppp1cc,
Pip4p2, Scn1b, Ccng2, Plxnb2, Baz2a, Ryr2, Flrt2, Ammecr1, Dexi, Nrp1, Luzp1, Foxp1, Mxd4, Kcna2, Gdf6, Phlpp2, Yipf6, Lingo2, Cadps, Rnf157, Otud7a, Cul4a, Bcr, Mosmo, Esrrg,
Ptpn3, Nfib, Mier3, Zmym5, Stx1b, Brwd3, Zdhhc1, Rbm24, Cables2, Bmerb1, Hook1, Atxn1, Kcnc1, Pitpnm2, Ctdspl, Brd1, Pnkd, Megf9, Syndig1, Erg, Stt3b, Pals2, Fam76b, Ythdc1, Mettl9,
Eml6, Fzd3, Ythdf3, Srgap3, Ikzf5, Mtmr4, Epha4, Pafah1b2, Mgrn1, Iglon5, Ptpn4, Acsl6, Prtg, Elmod2, Cdh12, Slc24a3, Edil3, Ado, Mypn, D16Ertd472e, Retreg3, Grin2a, Nme1-nme2, Plxna3, Dennd1a,
Glrb, Nkain1, Rap2c, Megf11, Shisa9, Stk38l, Brsk2, Dcp1a, Arhgef7, Rcan2, Itga9, Sik2, Fam167a, Mgat5b, Dnajb1, Ccz1, Plxna2, Usp36, Rnf146, Ago4, Bdp1, Satb2, Jade2, Tnik, Nsg1,
Erbb4, Pde4d, Amd1, Ash1l, Rab8a, Rbms3, B3galnt2, Ddx3y, Zfp385a, Cdh11, Grm5, Mlip, Frmd7, Capn2, Kank4, Ppp1r14b, Ube2h, Onecut1, Tsc22d2, Mtf1, Slain1, Srebf1, Slc6a15, Shisal1, Trps1,
Thrb, Trim3, Phf20, Zbtb37, Greb1, Cacna1i, Kdm1a, Prickle1, Bicral, Fmnl2, Scn1a, Naa50, Pkn2, Chm, Hk3, Repin1, Shank2, Rac1, Lzic, Wnt7a, Dab2ip, Ankrd13a, Ccny, Cux1, Nova1,
Sgcz, Cpsf6, Gad2, Gpr88, Nrg3, Taf12, Rnf150, Pak3, Ranbp2, Ppp4r3a, Insig1, Cul3, Pappa, Cdk6, Mtus2, Pde3a, Msi2, Sfpq, Gde1, Hapstr1, Cacna1g, Plag1, Jmy, Hcn3, Ark2c,
Kif3b, Specc1l, Zmynd11, Srpk1, Trim67, Ppargc1b, Oxr1, Kdm2a, Spred2, Sox11, Hmgcll1, Klhl17, Mef2a, Nacc2, Slc19a2, Sp9, Ctbp1, Epha5, Bach2, Qser1, Tmem87b, Ark2n, Scaf8, Mapk8, Setd7,
Trmt6, Dnal1, Lrp6, Acvr1, Minar1, Lrrn3, Rnf38, Rab11b, Kcnd1, Usp46, Cdh20, Nme2, Fbxl7, Tent4a, Zfpm2, Strbp, Dlgap1, Wif1, Tmem170, Ankrd44, Cdr2l, Rufy2, Cnot6l, Tada2b, Rpgrip1l,
Diras2, Tafa5, Myo1c, Ap1g1, Dag1, Msantd2, Nr3c1, Naa25, Zfp618, Syn3, Tmem132b, Ubap2, Zbtb38, Atp1b1, Fry, Socs6, Ndst1, Csnk2a1, Pias4, Slc12a6, AI606181, Arf4, Erbin, Slc39a5, Recql,
Otud4, Scamp2, Map3k1, Zdhhc5, Gabra1, Papss2, Ankrd12, Eaf1, Insr, Wsb1, Egr2, Ube3c, Ncln, Castor2, Celf2, Pak2, Fnbp1l, Il1rapl1, Stc1, Nova2, Tbx18, Gins2, Desi2

Predicted targets whose best site is 8mer (477):
Tnxb, Bbx, Cse1l, Cnep1r1, Zeb2, Tmem229b, Fgf7, Zfp326, Rapgef5, Snrk, Nt5dc2, Armc10, Prdm9, Fgf11, D17H6S53E, Igfbp5, Zmat4, Sez6l2, Slc35a4, Ehbp1l1, Lzts3, Baz1a, Limch1, St3gal3, Fgl2,
Dennd11, Gtf2e2, Tmem184a, Vars1, Zfp217, Bicd1, Gm4847, Ngf, Pitpna, Ikzf1, Spmap2l, Tnnt2, Galnt1, Spty2d1, Zfp36l2, Mid2, Abhd6, Tmpo, Kdm7a, Nkapd1, Ddx25, Whamm, Acap2, Slc4a7, Dnlz,
Syt9, Syt7, 2900026A02Rik, Lrrc18, Ankrd52, Wnt16, Mims2, Gcc2, Cybrd1, Gpam, Tjp2, Orc3, Creb5, Lcp2, Nhlrc3, Lmbr1l, Fndc5, Ogdhl, Hmgn3, Nat8l, Nfatc1, Zfp523, Elovl1, Arhgef18, Slc24a2,
Klf12, Akt2, Ssr1, Naa15, Wbp1l, Slc35a1, Hlf, Tmem229b-ps, Eif3j1, Ssbp2, Fkbp4, Arhgap44, Spata16, Wwp2, Skida1, Xrra1, Slc22a23, Runx2, Kpnb1, Slitrk3, Tcf12, Ptchd4, Mxd1, Prkab1, Maml1,
Lmtk2, Vash2, Ptpn5, Asxl2, Foxc1, Prkab2, Plekha5, Ppp1cb, Tjp1, Efna3, S100pbp, Nxt2, Ppm1e, Mapkapk2, Dip2c, Traf3, Sash3, Jade1, Slc35e2, Nrg1, Neurod2, Cep170, Stxbp5l, Arl15, Fam3c,
Slc30a4, Ube2g2, Mlc1, Klhl10, Srsf6, Eif4ebp3, Adamts3, Unc79, Pgp, Kctd12, Marchf7, AI593442, Pradc1, Atpaf1, Rrbp1, Cyp2r1, Pdcd6, Shroom2, Dusp4, Pakap, Bysl, Usp24, Rwdd4a, Smurf2, Zzef1,
Lrrc10b, Rhobtb1, Zc3h3, Lpp, Prrt4, Chordc1, Acox2, Fam111a, Zfp148, Ccn4, Chic2, Nab2, Fam220a, Mitf, Ash2l, Mgll, Abhd2, Nbeal2, Src, Gm45711, Clxn, Cxxc4, Tsnax, Kcna1, Ankrd33b,
Cyp7b1, Gucy1a2, Rbm41, Ahcyl2, Abcc9, Sv2a, Lemd3, Gnat1, Rpl28, Necab3, Nucks1, Hsdl2, Gm12353, Gxylt1, Mpp1, Slc46a3, Sipa1l2, Stac, Coch, Ankfn1, Mbtps2, Ptpn2, Max, Slc25a43, Gulp1,
Ahnak, Asb13, Fat3, Cttnbp2nl, Tmem170b, Slc25a5, Hsd3b1, Ctrc, Sox6, Padi2, Slc6a9, Uxs1, Nrg2, Csnk1a1, Kcnab3, Slc37a1, Ncoa3, Ap3s1, Aldh8a1, Iqgap1, Spag1, Slc8a1, Ubxn2a, Aida, Msi1,
Tfap2a, Gpr137b, Mbd6, Tmem218, Col19a1, Tcf4, Trim23, Cbarp, Tbc1d1, Raver2, C2cd2, Prr16, Ugcg, Xpo4, Rps13, Zfp710, Elovl2, Ccdc85c, Mapk10, Efcab14, Ikzf4, Trhr, Tmem33, Zfp850, B4galt5,
Minpp1, Tab3, Fgd4, Ss18, Herpud2, Dr1, Nrxn3, Fam135a, Sik1, Dis3, Cxcl12, Unc45b, Aldh1a2, Rpl37a, Phc3, Sh3pxd2b, Cavin2, Gm7353, Otud7b, Ctdsp2, Fmo5, E130308A19Rik, Chd7, Tlcd4, St18,
Ppp4r2, Tspan2, Arid4b, Natd1, Calcoco1, Nabp1, Asph, Ago1, Pde4a, Inpp5a, Rftn1, Atic, Ncoa2, Ahcyl1, Slc43a2, Oxsr1, Grip1, Zbtb7b, Esrra, Efr3a, Emx2, Fam98a, Appl2, Rrm2b, Gjc1,
4921536K21Rik, Slc1a2, Furin, Sgcg, Ybx3, Septin3, Arhgap5, Prep, Ints2, Fzd8, Chst10, Vegfc, Scrt2, Plcb1, Pcna, Zbtb7a, Rbpj, Slc17a6, Klhl28, Plekha7, Rnf4, Rictor, Nck1, Ube2k, Cdc37l1,
Nrep, Rcor2, Gpcpd1, Mrgbp, Zfp516, Dgkg, Edrf1, Tsn, Ulk2, Cd2ap, Zbtb21, Chst9, Map4k2, Dipk2a, Luzp2, Ptgfrn, Gfpt1, Slc1a5, Ttll6, Tssk1, Rora, Prkd3, Plxdc2, Tmem240, Khdc4,
Qki, Stk40, Ube2g1, Scn3b, Nrxn1, Szrd1, Gtf2a1, Htr2c, Btaf1, E2f6, Zfyve16, Nfix, Rims4, Mab21l1, Fxyd6, Aco1, Osbp2, Ccdc93, Dmrt2, Kcnc3, Dmrt3, Sptlc1, Ski, Pias2, Zmym2,
Rreb1, Elavl3, Pdlim3, Ift20, Rnf185, Map3k14, Mbd2, Vcpip1, Rab35, Mbnl2, Zpbp, Pitx3, Slc22a15, Gprin3, Rragd, Gdap2, Dcdc2a, Entpd7, Gm16223, Tdrd7, Lgi3, Kdm5b, Kdm4a, Cox15, Rsbn1,
Hnrnpdl, Hycc2, Lbx1, Fam222b, Ap1s3, Agpat3, Sgpl1, Gltp, Csnk1g3, Tardbp, Tmem126a, Ybx1, Zcchc2, Kit, Slc12a2, Snx25, Nf1, Ccni, Ca7, Swt1, Asf1a, Zbtb44, Ppargc1a, Lurap1l, Slc6a8,
B3galt5, Neurod4, Naf1, Fhip2b, Ing3, Gigyf1, Rnf138, Hic1, Fam168a, Stk35, Arf6, Kcnmb2, Clic5, Fam221b, Trim33, Smc6, Hnrnpa3, Chd9, Epha7, Grk6, Kcnb1, Dnajc15, Tmf1, C1qtnf12, Hoxb9,
Myo1d, Limd1, Atat1, Syncrip, Pxn, Trmt9b, Marchf8, Phtf2, Fam216b, Serp1, Sp4, Chrm2, Scrt1, Adprs, Nfe2, Ric8b, Ptn, Ubn2, Fam78a, Glis2, Neurod1, Sh3bp5, Prdm1, Zfp143, Nckap5,
Ism2, Cngb3
